Gene list: endothelial cell proliferation
Species: Homo sapiens
Database: Harmonizome dataset GO Biological Process Annotations 2023
Description: The multiplication or reproduction of endothelial cells, resulting in the expansion of a cell population. Endothelial cells are thin flattened cells which line the inside surfaces of body cavities, blood vessels, and lymph vessels, making up the endothelium. (Gene Ontology, GO_0001935)
Link: http://amigo.geneontology.org/amigo/term/GO_0001935
Set type: biological process
Association: gene-biological process associations from curated gene annotations
Measurement: association by literature curation

Genes (19):
- PRKX (protein kinase cAMP-dependent X-linked catalytic subunit)
- BMP4 (bone morphogenetic protein 4)
- SEMA5A (semaphorin 5A)
- NRARP (NOTCH regulated ankyrin repeat protein)
- LOXL2 (lysyl oxidase like 2)
- PROK1 (prokineticin 1)
- HMOX1 (heme oxygenase 1)
- DLG1 (discs large MAGUK scaffold protein 1)
- TEK (TEK receptor tyrosine kinase)
- ERN1 (endoplasmic reticulum to nucleus signaling 1)
- NOX5 (NADPH oxidase 5)
- BMPER (BMP binding endothelial regulator)
- ACVRL1 (activin A receptor like type 1)
- BMPR2 (bone morphogenetic protein receptor type 2)
- ANGPT4 (angiopoietin 4)
- CD34 (CD34 molecule)
- PROK2 (prokineticin 2)
- ITGB1BP1 (integrin subunit beta 1 binding protein 1)
- THAP1 (THAP domain containing 1)
